Pterygium of the conjunctiva and cornea
Homo sapiens, Enrichr library Rare Diseases GeneRIF ARCHS4 Predictions

Set type: genes associated with a disease
Resource: https://www.ncbi.nlm.nih.gov/gene/about-generif

Genes (200):
TM9SF3, COL4A1, ACVRL1, BOK, MMP14, PLXND1, COL18A1, TEAD3, FLT1, PTPRK, ACADVL, VWA1, H6PD, RARRES2, TUBB4B, PROS1, ICMT, PXDC1, SPINT1, EPHX1, PERP, GJA4, ANGPTL2, POR, ITGB5,
PDIA3, CAPNS1, APP, EHD2, RARG, PDGFRB, JCAD, TSPAN9, PLOD1, CDC42EP1, SLC20A2, PRDX5, SLC39A1, CDH5, VAT1, PDIA6, ECE1, ACO1, CES1, DLL4, DSP, JUP, MYO1D, TSPAN1, NDST1,
EPS8L2, ATRN, KDELR2, KIF1C, SERPING1, TRIM29, SPTBN1, PLXNB1, DOCK6, EPHB4, A4GALT, FKBP10, SLC39A14, CAPN2, HSPG2, AFAP1L1, DENND2B, RHBDF1, SH3D19, ITPKC, LAD1, ABL1, WFS1, SDF4, KIRREL1,
ITGB1, BSG, FLNB, NOMO1, IGFBP4, ALDH4A1, PTPRF, LTBP2, TIMP2, NUCB1, SLC39A7, NFE2L1, GPR107, NAGLU, RPS6KA2, CD151, HDLBP, MCAM, COL4A2, BCAR1, PLVAP, LAPTM4A, ACTN4, NHSL3, ADGRF5,
RHOC, ARHGEF17, TGFBR2, CGN, SHC1, PARVA, BAIAP2L1, MYO1C, CHPF, MXRA8, SNX33, SDC4, LAMB2, CTNNA1, A2M, TNS2, LGALS3BP, GANAB, C1S, GIPC1, KIAA1671, MLEC, MMP15, SCNN1A, SH3PXD2A,
SORBS3, PTTG1IP, ELF3, MMRN2, TMBIM1, EPAS1, SDC1, TACSTD2, SOD3, PDIA4, DAG1, MYO1B, LAMB1, SMTN, CTNND1, COL16A1, ZC3H7B, SELENON, STEAP3, PXDN, TAX1BP3, PDLIM1, PLXNB2, PCDH1, HYAL2,
VCP, LMNA, SEC61A1, C1R, BCL6B, RRBP1, FZD4, WWC2, NID1, CDC42BPB, SERINC2, RASIP1, LSR, NBL1, OSMR, CD9, CD81, NIBAN2, TJP2, MAP3K6, CAPN1, LAMC1, LRP1, SH3BP4, ITGAV,
TMEM63B, ALDH3A2, SERPINH1, NECTIN2, GSN, EFEMP2, LRP5, F11R, MOGS, CNOT12, SLC12A4, SEMA3F, C3, MGAT4B, APLP2, SLC22A23, SURF4, DUOXA1, TNS1, ADAM15, IGFBP7, NHERF2, P4HB, ZDHHC5, DAB2IP
